# Influenza due to Influenza A virus subtype H1N1

Organism: Homo sapiens
Source: Enrichr library DisGeNET
Set type: genes associated with a disease
Resource: https://www.disgenet.org

Genes (36):
ACSL3, ADAM12, APLP1, ARAP2, ATAD2B, BRAF, BUD13, CEP128, CEP290, CFAP74, DLG2, DMD, ENPP6, ESYT2, GIPC2, GTF2IRD1, HLA-DQA2, L3MBTL3, LINGO2, LRP1B, MAN1C1, MEDAG, MITF, MMP9, NUMA1,
PIP4K2A, PTPRR, PXDNL, SERHL2, SLITRK4, SPRED2, TBC1D2, TEKT1, TEX26-AS1, TMPRSS11F, TUBGCP2
